positive regulation of long-chain fatty acid import into cell
Mus musculus, Gene Ontology annotations

Any process that activates or increases the frequency, rate or extent of long-chain fatty acid import into a cell.

Identifier: GO:0140214
Parent terms: is a regulation of long-chain fatty acid import into cell; is a positive regulation of fatty acid transport
Regulates: positively regulates long-chain fatty acid import into cell
Child terms with annotated genes: positive regulation of long-chain fatty acid import across plasma membrane (3)
Aspect: biological process
Evidence codes: IDA direct assay; IMP mutant phenotype

Genes annotated directly (1):
- Fabp3 (fatty acid binding protein 3, muscle and heart): involved in, IMP (occurs in heart) PMID:10224224; IDA (occurs in brain; has input arachidonic acid) PMID:15835924

Further genes annotated to more specific terms (3):
- Acsl1 (acyl-CoA synthetase long-chain family member 1)
- Acsl5 (acyl-CoA synthetase long-chain family member 5)
- Acsl6 (acyl-CoA synthetase long-chain family member 6)
